Organism: Mus musculus
Source: DIANA-TarBase v9

Targets supported by HITS-CLIP (3):
- Nup98 (nucleoporin 98)
- P2ry10b (purinergic receptor P2Y, G-protein coupled 10B)
- Slc6a8 (solute carrier family 6 (neurotransmitter transporter, creatine), member 8)

microRNA: mmu-miR-6481
